Compound: QUINACRINE DIHYDROCHLORIDE
Species: Homo sapiens
Database: DSigDB
Evidence: text mining of abstracts

Genes named with it (5):
- ATP8A2 (ATPase phospholipid transporting 8A2): PMID 23264110, 22532478, 21881960, 21989951, 19914731, 23301869
- PLA2G1B (phospholipase A2 group IB): PMID 23555400, 23168241, 23909864, 23909864, 23909864, 24704528
- PLA2G4A (phospholipase A2 group IVA): PMID 20624437, 23555400, 24469074, 23909864, 24704528, 24158429
- PRDX2 (peroxiredoxin 2): PMID 23340659, 23081827, 21531054, 24711410, 22507918, 21801963
- TP53 (tumor protein p53): PMID 21569639, 20631142, 21821060, 20407239, 20406898, 21518868
